# acinar cell carcinoma

Organism: Danio rerio
Source: Alliance of Genome Resources disease annotations
Evidence codes: IEA electronic annotation

A carcinoma that has material basis in abnormally proliferating cells, derives from spindle cells and/or derives from giant cells.

Associated genes (1):
- apc (APC regulator of WNT signaling pathway): implicated via orthology, IEA based on APC (Hsa)

Further genes annotated to more specific terms (2):
src, braf

Identifier: DOID:3025
Synonyms: acinar carcinoma; acinar carcinomas; acinar cell adenocarcinoma; Acinar Cell Adenocarcinomas; Acinar Cell Carcinomas; Acinic Cell Adenocarcinoma
Parent terms: is a adenocarcinoma; is a malignant cystadenoma
Child terms with annotated genes: pancreatic acinar cell adenocarcinoma (2)
